GO term: lipid homeostasis
Species: Candida tropicalis MYA-3404
Database: Gene Ontology annotations
Description: Any process involved in the maintenance of an internal steady state of lipid within an organism or cell.
Identifier: GO:0055088
Parent terms: is a chemical homeostasis
Child terms with annotated genes: phospholipid homeostasis (2); intracellular sphingolipid homeostasis (1)
Aspect: biological process
Evidence codes: IEA electronic annotation

Genes annotated directly: acts upstream of or within, IEA (5):
QDR2 QDR1 RER2 QDR3 CTRG_02339

Further genes annotated to more specific terms (3):
CRG1 CTRG_03152 POP2
